Relations of Homo sapiens CALHM4 in curated interaction databases, through Pathway Commons

CALHM4 interacts with ANXA9 (BioGRID) [PMID 33961781]; BHLHE23 (BioGRID) [PMID 33961781]; BTC (BioGRID) [PMID 33961781]; CAPZA2 (BioGRID) [PMID 33961781]; CPLX3 (BioGRID) [PMID 33961781]; CSGALNACT1 (BioGRID) [PMID 33961781]; CXorf66 (BioGRID) [PMID 33961781]; DHRS12 (BioGRID) [PMID 33961781]; DUSP14 (BioGRID) [PMID 33961781]; FBXL4 (IntAct/BioGRID) [PMID 28514442, 33961781]; FBXO3 (BioGRID) [PMID 33961781]; FOS (BioGRID) [PMID 33961781]; FOXN3 (BioGRID) [PMID 33961781]; IL31RA (IntAct/BioGRID) [PMID 28514442, 33961781]; ITGAD (BioGRID) [PMID 33961781]; KDELR2 (BioGRID) [PMID 33961781]; KIF3A (IntAct/BioGRID) [PMID 28514442, 33961781]; LACC1 (IntAct/BioGRID) [PMID 28514442, 33961781]; LRCH1 (BioGRID) [PMID 33961781]; MRPL38 (IntAct/BioGRID) [PMID 28514442, 33961781]; NSMAF (IntAct/BioGRID) [PMID 28514442, 33961781]; OAZ3 (IntAct/BioGRID) [PMID 28514442, 33961781]; OR51E2 (IntAct/BioGRID) [PMID 28514442, 33961781]; PEMT (BioGRID) [PMID 33961781]; PLD5 (BioGRID) [PMID 33961781].
CALHM4 interacts with PNMA2 (BioGRID) [PMID 33961781]; PTDSS1 (BioGRID) [PMID 33961781]; PTPN9 (IntAct/BioGRID) [PMID 28514442]; PYHIN1 (IntAct/BioGRID) [PMID 26186194, 28514442, 33961781]; RAB11B (IntAct/BioGRID) [PMID 26186194, 28514442]; RAB9B (BioGRID) [PMID 33961781]; SEMG2 (IntAct/BioGRID) [PMID 28514442, 33961781]; SGIP1 (BioGRID) [PMID 33961781]; SGO2 (IntAct/BioGRID) [PMID 28514442, 33961781]; SLC6A20 (BioGRID) [PMID 33961781]; SRMS (BioGRID) [PMID 33961781]; TEX35 (IntAct/BioGRID) [PMID 26186194, 28514442, 33961781]; YIF1B (BioGRID) [PMID 33961781]; ZMAT4 (IntAct/BioGRID) [PMID 28514442, 33961781].